GO term: L-ornithine transmembrane transport
Species: Homo sapiens
Database: Gene Ontology annotations
Description: The directed movement of L-ornithine across a membrane.
Identifier: GO:1903352
Parent terms: is a ornithine transport; is a L-alpha-amino acid transmembrane transport
Child terms with annotated genes: L-ornithine import across plasma membrane (1); mitochondrial L-ornithine transmembrane transport (3)
Aspect: biological process
Evidence codes: IBA biological aspect of ancestor; IDA direct assay; IEA electronic annotation; ISS sequence or structural similarity

Genes annotated directly (3):
- SLC25A2 (solute carrier family 25 member 2): involved in, IDA PMID:26403849
- SLC7A1 (solute carrier family 7 member 1): involved in, ISS; IBA; IEA
- SLC7A2 (solute carrier family 7 member 2): involved in, IBA

Further genes annotated to more specific terms (3):
- SLC25A15 (solute carrier family 25 member 15)
- SLC25A29 (solute carrier family 25 member 29)
- SLC7A3 (solute carrier family 7 member 3)
